Compounds and their targets, DGIdb
Organism: Homo sapiens

COMPOUND 2F [JIANG ET AL., 2018]: GSK3B (inhibitor; GuideToPharmacology); ACHE (inhibitor; GuideToPharmacology)
CDK/CRK INHIBITOR: GSK3B (inhibitor; GuideToPharmacology); CDK7 (inhibitor; GuideToPharmacology); CDK6 (inhibitor; GuideToPharmacology)
GNF4877: GSK3B (inhibitor; GuideToPharmacology); DYRK1A (inhibitor; GuideToPharmacology)
AZD1080: GSK3B (inhibitor; GuideToPharmacology); GSK3A (inhibitor; GuideToPharmacology)
N-(5-METHYL-1H-PYRAZOL-3-YL)-2-PHENYLQUINAZOLIN-4-AMINE: GSK3B (inhibitor; GuideToPharmacology); SRC (inhibitor; GuideToPharmacology); AURKA (inhibitor; GuideToPharmacology)
NOV-002: GSR (TALC)
GLUTATHIONE DISULFIDE: GSR (inhibitor; GuideToPharmacology)
OXIGLUTATIONE: GSR (other/unknown; ChEMBL); AR (DTC)
XANTHOPHYLLS: GSTM1 (NCI)
ANTITUBERCULAR AGENT: GSTM1 (NCI); IL2RA (NCI)
C1-27: GSTO1 (inhibitor; GuideToPharmacology)
COMPOUND 25 [PMID: 32105470]: GSTO1 (inhibitor; GuideToPharmacology)
FOLFOX REGIMEN: GSTP1 (CIViC)
SELENOMETHIONINE: GSTP1 (NCI); KLK3 (NCI)
EXATECAN MESYLATE: GSTP1 (NCI); MGMT (NCI)
TOPOISOMERASE INHIBITOR: GSTP1 (NCI); TOP1 (NCI); DDIT3 (NCI)
MISONIDAZOLE: GSTP1 (NCI); XDH (NCI); GSR (NCI)
DIMETHYL FUMARATE: GSTP1 (PharmGKB); KEAP1 (inhibitor; ChEMBL, DTC); NFE2L2 (DTC)
CANFOSFAMIDE HYDROCHLORIDE: GSTP1 (TALC)
EZATIOSTAT: GSTP1 (TTD, TdgClinicalTrial)
CANFOSFAMIDE: GSTP1 (TTD, TdgClinicalTrial)
EZATIOSTAT HYDROCHLORIDE: GSTP1 (inhibitor; ChEMBL)
SILICON PHTHALOCYANINE 4: GTF2B (NCI); FAS (NCI); GCG (NCI)
Monohydroxyethylrutoside: GTF2E1 (TTD)
DEFERITAZOLE: GTF2E1 (TTD)
Soluble ferric pyrophosphate: GTF2E1 (TTD)
ETIDRONATE DISODIUM: GTF2E1 (TTD); BGLAP (NCI); PLA2G2A (NCI)
NCX 1510: GUCY1A2 (TdgClinicalTrial); HRH1 (TdgClinicalTrial)
NITRIC OXIDE-RELEASING ACETYLSALICYLIC ACID DERIVATIVE: GUCY1A2 (TdgClinicalTrial); PTGS1 (TdgClinicalTrial); PTGS2 (TdgClinicalTrial)
Vericigiuat: GUCY1B1 (TTD)
ISIS-GCCRrx: GUCY2C (TTD)
DOLCANATIDE: GUCY2C (agonist; ChEMBL, GuideToPharmacology, TTD)
PLECANATIDE: GUCY2C (agonist; ChEMBL, GuideToPharmacology, TTD, TdgClinicalTrial)
LINACLOTIDE: GUCY2C (agonist; ChEMBL, GuideToPharmacology, TTD, TdgClinicalTrial)
[125I]STA: GUCY2C (agonist; GuideToPharmacology)
GUANYLIN: GUCY2C (agonist; GuideToPharmacology)
E. COLI HEAT-STABLE ENTEROTOXIN (STA): GUCY2C (agonist; GuideToPharmacology)
UROGUANYLIN: GUCY2C (agonist; GuideToPharmacology)
PF-07062119: GUCY2C (antibody; GuideToPharmacology); CD3E (antibody; GuideToPharmacology)
FK-409: GUCY2D (TTD)
